# positive regulation of mitochondrial depolarization

Organism: Bos taurus
Source: Gene Ontology annotations
Aspect: biological process
Evidence codes: IBA biological aspect of ancestor; IEA electronic annotation; ISS sequence or structural similarity

Any process that activates, maintains or increases the frequency, rate or extent of the change in the membrane potential of the mitochondria from negative to positive.

Genes annotated directly (2):
- MLLT11 (MLLT11 transcription factor 7 cofactor): involved in, ISS; IBA; IEA
- MYOC (myocilin): involved in, ISS

Identifier: GO:0051901
Synonyms: up regulation of mitochondrial depolarization; up-regulation of mitochondrial depolarization; upregulation of mitochondrial depolarization
Parent terms: is a regulation of mitochondrial depolarization; is a positive regulation of membrane depolarization
Regulates: positively regulates mitochondrial depolarization
